microglial cell proliferation (GO:0061518)
Mus musculus, miEAA, GO Annotations indirect mature

microRNAs (15):
- mmu-miR-129-5p
- mmu-miR-15a-5p
- mmu-miR-29a-3p
- mmu-miR-301b-3p
- mmu-miR-30a-5p
- mmu-miR-30b-5p
- mmu-miR-30c-5p
- mmu-miR-30d-5p
- mmu-miR-30e-5p
- mmu-miR-3108-5p
- mmu-miR-34a-5p
- mmu-miR-384-5p
- mmu-miR-487b-3p
- mmu-miR-504-5p
- mmu-miR-758-3p
